Set: HEART RATE RESPONSE TO RECOVERY POST EXERCISE (40 SEC)
Species: Homo sapiens
Database: Enrichr library GWAS Catalog 2025
Set type: genes mapped to variants associated with a trait
Resource: https://www.ebi.ac.uk/gwas

Genes (22):
ACHE, ALG10, BCAT1, CAV1, CAV2, CHRM2, FUT5, GNG11, GNGT1, MED13L, NDUFA11, PAX2, POP4, PRDM6, RGS6, RNF220, SRRT, SYT10, TFPI2, TRAPPC14, TRIP6, UFSP1
